TAL1 21186366 ChIP-Seq BM-HSCs Mouse
Mus musculus, Enrichr library ChEA 2022

Study: PMID:21186366
Set type: target genes near binding peaks of a transcription factor in ChIP experiments
Resource: https://maayanlab.cloud/chea3/

Genes (1477):
Aatf, Abca13, Abca7, Abcc3, Abr, Acaca, Acsl6, Acss3, Actbl2, Actg1, Actr10, Actr2, Actr6, Acyp2, Adam19, Adam28, Adam7, Adamts14, Adamts2, Adamts6, Adamtsl5, Adarb1, Adarb2, Adat2, Adat3,
Adck1, Adcy1, Adcy2, Adcy9, Adk, Ado, Adora2a, Adora2b, Adra1a, Adra1b, Aff4, Aftph, Agap2, Agpat3, Agr3, Agtpbp1, Ahi1, Ahr, Aifm2, Aipl1, Aire, Akap1, Akap10, Akap11, Akap12,
Akap6, Akap7, Aldh1l2, Aldh3a2, Aldh8a1, Alkbh5, Allc, Alx1, Amdhd1, Amph, Anapc16, Angel1, Ank3, Ankfn1, Ankfy1, Ankrd28, Ankrd46, Ankrd48, Ankrd52, Anks1b, Ano4, Anxa11, Anxa6, Aoah, Ap1b1,
Ap2b1, Ap3b1, Ap3d1, Ap4s1, Apaf1, Apc2, Apob, Appl2, Arb2a, Arf6, Arg1, Arhgap18, Arhgap23, Arhgap27, Arhgap5, Arhgef3, Arid3a, Arid5b, Arl1, Arl15, Arl4a, Armc2, Arrdc3, Arsg, Asap1,
Asap2, Asb14, Ascc1, Ascc3, Ascl1, Ascl4, Asf1a, Aspg, Asxl2, Atad2b, Atcay, Atg10, Atg5, Atoh7, Atp10b, Atp2a3, Atp2b1, Atp8a2, Atp8b3, Atpaf2, Atxn1, Atxn7l1, Avpr1a, Axin2, B3galnt2,
B3gnt2, B4galnt1, Bahcc1, Barx1, Baz2a, Bbs10, Bcas3, Bcl11a, Bcl11b, Bclaf1, Bcr, Bdkrb2, Begain, Bend3, Bhlha9, Bhmt, Bicc1, Bmp4, Bmp6, Bod1, Brip1, Brms1l, Bsg, Btbd2, Btg1,
C1d, C2cd4c, Cabin1, Cabp7, Cacna2d3, Cacng1, Cacng5, Cadps, Calm1, Calml3, Camk2b, Cand1, Canx, Cap2, Caps2, Cartpt, Casp14, Cast, Catsperb, Cbx4, Ccar1, Ccdc138, Ccdc152, Ccdc28a, Ccdc38,
Ccdc42, Ccdc57, Ccdc59, Ccdc6, Ccdc85a, Ccdc88a, Ccl1, Ccng1, Ccnjl, Cct2, Cct6b, Cd164, Cd180, Cd83, Cdc27, Cdc40, Cdc42bpb, Cdc42ep4, Cdc42se2, Cdc50b, Cdca2, Cdca7l, Cdh23, Cdhr3, Cdk1,
Cdk12, Cdk17, Cdk19, Cdk20, Cdk5r1, Cdkal1, Cdkl3, Cdrt4, Cdyl, Cebpd, Celf5, Cenpo, Cep290, Cep68, Cetn3, Cfd, Cgrrf1, Chac2, Chchd10, Chmp6, Chpt1, Chrm3, Chst11, Chst3, Chst9,
Cimap1d, Cisd1, Cited2, Ckap4, Ckmt2, Clec14a, Clic6, Clint1, Clmn, Clvs2, Cmpk2, Cnksr3, Cnot2, Cnot8, Cnrip1, Cntrob, Cobl, Coch, Col10a1, Col13a1, Col18a1, Col1a1, Col23a1, Col6a1, Col6a2,
Coro6, Cox10, Cox7c, Cpap, Cpeb4, Cpm, Cpsf2, Cpsf6, Cradd, Creb3l3, Crhr1, Crlf3, Cry1, Cryba1, Csf2, Csnk1g2, Csrp2, Cstb, Ctdsp2, Ctnna3, Ctnnd2, Cwc27, Cyb561, Cyb5d2, Cyfip2,
Daam1, Dab2, Dact1, Dad1, Dapk1, Dapk3, Dazap1, Dcbld1, Dcn, Ddc, Ddit4, Ddo, Ddt, Ddx1, Ddx21, Ddx50, Depdc1b, Derl1, Derl3, Dgkb, Dgkh, Dhrs7, Dhrs7c, Dhx40, Dicer1,
Dio2, Dio3, Dip2a, Dip2c, Diras2, Dleu7, Dlk1, Dlx4, Dna2, Dnajb12, Dnajb9, Dnajc12, Dnmt3a, Dnmt3l, Doc2b, Dock2, Dock4, Dot1l, Dpf3, Dpysl2, Dram1, Dse, Dtnb, Dtnbp1, Dusp6,
Dyrk2, E2f3, E2f7, Ebf1, Echdc1, Edar, Edil3, Edn1, Eea1, Efcab10, Efcab3, Efcab5, Efcab9, Efemp1, Efna2, Egfr, Egln3, Egr2, Ehbp1, Eid3, Eif4ebp2, Eif4enif1, Elac2, Elmo1, Emb,
Emid1, Eml1, Eml5, Eml6, Enc1, Engase, Enpp1, Enpp3, Eny2, Hlf, Epdr1, Epm2a, Epn2, Epyc, Erap1, Erh, Ern1, Esd, Esr1, Esr2, Esrrb, Esyt1, Etaa1, Ets2, Etv1,
Etv4, Evl, Exoc2, Ext1, Eya4, F13a1, F2rl2, Fabp6, Fabp7, Fam110c, Fam114a2, Fam13c, Fam161a, Fam162b, Fam184a, Fam20a, Fam43a, Fancc, Fancl, Fat2, Fbln5, Fbxl20, Fbxl7, Fbxo11, Fbxo30,
Fbxo33, Fbxo47, Fbxo5, Fbxo7, Fbxw11, Fcho2, Ferd3l, Fezf2, Fgd6, Fgf18, Fhit, Fig4, Fignl1, Filip1l, Flnb, Flrt2, Fnip1, Foxa1, Foxc1, Foxd1, Foxf2, Foxg1, Foxi1, Foxk2, Foxn3,
Foxo3, Foxq1, Frk, Frmd6, Frs2, Fscb, Fstl3, Fstl4, Ftcd, Fuca2, Fut8, Fyn, Fzr1, G2e3, Gabra1, Gabra6, Gabrb2, Gabrg2, Gabrp, Gadd45b, Gadd45g, Galc, Galnt10, Galnt4, Gamt,
Gas1, Gas2l3, Gas7, Gcc2, Gcnt2, Gcnt4, Gdf11, Gfra2, Ggt5, Gja1, Gje1, Gli3, Glipr1, Glipr1l1, Glipr1l2, Glp2r, Glra1, Glt8d2, Gmds, Gmpr, Gna11, Gna13, Gna15, Gnaz, Gng4,
Gng7, Gngt2, Gnptab, Gns, Golph3, Gopc, Gosr1, Gpatch8, Gpbp1, Gphb5, Gphn, Gpr135, Gpr137b, Gpr141, Gpr22, Gpr6, Gpr65, Gpr68, Gpr75, Gprc6a, Gpx3, Gpx4, Gpx5, Grb10, Greb1,
Gria1, Grik2, Grip1, Grm1, Gsc, Gsdmc, Gstt1, Gstt2, Gstt4, Gtf2a1, Gtf3c6, Gzmm, Hace1, Hacl2, Hal, Hand1, Hapln1, Havcr1, Havcr2, Hbp1, Hbq1a, Hbs1l, Hcfc2, Hcn1, Hcn2,
Hdac2, Hdac9, Hddc2, Hdgfl1, Heatr5a, Hebp2, Heca, Hectd1, Hecw1, Helb, Helz, Herc4, Hes1, Hey2, Hic1, Hif1a, Hint3, Hivep1, Hivep2, Hk1, Hkdc1, Hmbox1, Hmga2, Hmgcr, Hnf1b,
Hnrnph3, Hnrnpk, Homer1, Hormad2, Hpcal1, Hs1bp3, Hs3st3a1, Hs3st3b1, Hs3st5, Hsd17b3, Hsd17b6, Hsf2, Hspa4, Htr1a, Hus1, Hus1b, Icam2, Id2, Id4, Ifng, Ifngr1, Ifrd1, Igf1, Igf2bp1, Igfbp1,
Igfbp3, Ikbip, Ikzf1, Il12b, Il13, Il20ra, Il22, Il22ra2, Il3ra, Il6st, Il9r, Immp2l, Inhba, Inhbc, Insm2, Ints2, Ints6, Ipcef1, Ipmk, Ipo5, Iqgap2, Irak3, Irf1, Irf4, Irx1,
Irx2, Isl1, Itgb2, Itgb3, Itgb8, Itk, Itpk1, Itsn2, Iyd, Jarid2, Jmjd1c, Jmy, Jsrp1, Katna1, Kcnc2, Kcnf1, Kcnh5, Elk3, Kcnip1, Kcnj12, Kcnj16, Kcnj2, Kcnk10, Kcnk13, Kcnmb1,
Kcnmb4, Kcnq3, Kcns3, Kctd12, Kdm6b, Kera, Khdrbs3, Kidins220, Kif13a, Kif13b, Kif26a, Kif2b, Kif5a, Kiss1r, Klf6, Klhl29, Kpnb1, Kremen1, Krr1, Krtap10-10, Krtap10-4, Krtap12-1, Krtap4-6, Ksr1, L3mbtl3,
Lama2, Lama4, Laptm4a, Larp1, Larp4b, Lats1, Lcp2, Leap2, Lemd3, Lgals9, Lgmn, Lgr5, Lhfpl2, Lhx1, Lif, Lig3, Lilrb4a, Limk2, Lims1, Lin28b, Lin7a, Lipi, Llgl1, Llgl2, Llph,
Lmnb2, Lpcat1, Lpin1, Lrfn5, Lrig3, Lrp1, Lrp11, Lrrc10, Lrrc20, Lrrc3, Lrrc9, Lrriq1, Lrrtm3, Lrtm1, Lsm11, Lss, Lta4h, Ltc4s, Ltv1, Lum, Ly86, Lyrm7, Lyst, Madcam1, Mal2,
Map2k2, Map2k3, Map2k6, Map3k5, Map3k9, Gck, Mapk8, Mapt, Marcks, Mast4, Mat2b, Matk, Max, Mbip, Mbnl2, Mboat1, Mboat2, Mcm3ap, Mcm9, Mctp1, Mdga2, Mdm2, Med10, Med13, Med16,
Med23, Med9, Mef2c, Meis1, Meox1, Meox2, Metap2, Metrnl, Mex3d, Mfap3, Mgat4c, Mgat5b, Mical1, Midn, Mier2, Mif, Mipep, Mipol1, Mknk2, Mmd, Mmp19, Mnat1, Mgat1, Mon2, Moxd1,
Mpg, Mprip, Mrc2, Mrm1, Mrps23, Mrps24, Msi2, Msrb3, Psap, Mthfd1l, Mtmr3, Mtmr9, Mtrf1l, Mtx3, Myb, Mybpc1, Mycbp2, Mycn, Myct1, Myf5, Myf6, Myh10, Myh13, Myh2, Myh3,
Myl7, Mylip, Myo10, Myo18a, Myo1d, Myocd, Mypn, Myt1l, Naca, Nacad, Nampt, Nap1l1, Nav3, Nbas, Ncln, Ncoa1, Ncoa7, Ncor1, Ndel1, Drg1, Ndufa12, Ndufs4, Nedd1, Nedd9, Nefh,
Nefm, Nek10, Neurod2, Neurod4, Neurog3, Nf1, Nf2, Nfic, Nfil3, Nfyb, Ngly1, Nhsl1, Nid1, Nin, Nipal4, Nipbl, Nkain2, Nkx2-1, Nlk, Nln, Nmbr, Nmt1, Nmur2, Nodal, Nog,
Nol10, Nol11, Nova1, Npas3, Npepps, Npffr1, Nprl3, Nr1h4, Nr2c1, Nr2e1, Nr2f1, Nrbf2, Nrcam, Nrip1, Nrn1, Nrsn1, Nrxn1, Nrxn3, Nsf, Nsg2, Nt5c1b, Nt5dc1, Nt5dc3, Nt5m, Ntn1,
Ntn4, Ntrk2, Nts, Ntsr2, Nuak1, Nubpl, Nudcd3, Nudt4, Nup107, Nup153, Nup37, Nup43, Nup88, Nus1, Nxn, Nxph3, Nxph4, Obscn, Odc1, Ogdh, Oit3, Olig3, Omg, Onecut3, Oprm1,
Os9, Osbp2, Osbpl8, Osr1, Ostm1, Ostn, Otp, Otx1, Otx2, Oxgr1, P4ha1, P4ha2, Pa2g4, Pah, Palm, Pank3, Papolg, Parp8, Patz1, Pawr, Pax9, Pbld1, Pcbd1, Pcbp3, Pcdh15,
Pcdh20, Pcdh8, Pcmt1, Pcnt, Pcsk1, Pcsk4, Pctp, Pde7b, Pde8b, Pdss2, Pdxk, Pdzd2, Pecam1, Peli1, Pelo, Pemt, Perp, Pex13, Pex3, Pex7, Pfkl, Ggt1, Pgs1, Phactr1, Phactr2,
Phf2, Phlda1, Phospho1, Phyhipl, Pias4, Pik3cg, Pik3r1, Pip5k1c, Pipox, Pitpnc1, Pitpnm3, Pitrm1, Pitx1, Pkib, Pla2g12b, Plagl1, Pld6, Plek, Plekhg1, Plekhg3, Plekhj1, Plekhm1, Plk5, Pln, Plxdc1,
Plxnc1, Pmch, Pno1, Pnpt1, Poc1b, Poc5, Pofut2, Polq, Polr2e, Polr3b, Polrmt, Pom121l12, Pomc, Popdc1, Popdc3, Pou4f1, Pou5f2, Pou6f2, Ppa1, Ppfia2, Ppil4, Ppil6, Ppm1a, Ppm1e, Ppm1h,
Ppp1r12a, Ppp1r14c, Ppp1r3g, Ppp2r5c, Ppp2r5e, Ppp3r1, Prdm1, Prdm4, Prep, Prf1, Prickle1, Prima1, Prkar2b, Prkca, Prkch, Prkd1, Prl, Prmt2, Prox2, Prps1l1, Prpsap2, Prtn3, Psma6, Psme4, Psmg4,
Ptbp1, Ptcd2, Ptch1, Ptchd3, Ptger2, Ptger4, Ptges3, Ptpn20, Ptprb, Ptprg, Ptprk, Ptprn2, Ptprq, Ptprr, Pttg1ip, Pum2, Pwp1, Pwp2, Pwwp2a, Pxdn, Pmp22, Pygl, Qrsl1, Qtgal, R3hdm2,
Rab21, Rab32, Rab36, Rab3c, Rabep1, Rad51ap2, Raet1e, Rai1, Ralgapa1, Ranbp17, Ranbp2, Ranbp3l, Rap1b, Rap1gap2, Rap2a, Rapgef5, Rapgef6, Rarb, Rasgef1c, Rasl10b, Rassf3, Rassf9, Rbm26, Rbms2, Rcor1,
Rcvrn, Rdh14, Reep3, Rel, Reps1, Rev3l, Rexo1, Rfx4, Rfx6, Rgs17, Rgs6, Rgs7bp, Rgs9, Rhob, Rhobtb1, Rhot1, Ric8b, Rin3, Rmnd1, Rnd2, Rnf126, Rnf130, Rnf144a, Rnf144b, Rnf145,
Rnf146, Rnf180, Rnf182, Rnf185, Rnf217, Rnft1, Rock2, Ros1, Rpa1, Rpe, Rpf2, Rph3al, Rpl10l, Rpl38, Rpl39l, Rpl41, Rps12, Rps15, Rps27a, Rps29, Rps6ka5, Rptor, Rreb1, Rrp1, Rsph4a,
Rspo2, Rspo3, Rtkn2, Rtn1, Rtn4, Rtn4ip1, Rtn4rl1, Rufy1, Rufy2, Rwdd1, Ryr2, S100b, S1pr3, S1pr4, Samd3, Samd5, Sap30l, Sar1a, Sar1b, Sarnp, Sash1, Sav1, Saxo6, Sbno2, Scamp1,
Scamp4, Scfd1, Scgn, Scml4, Scpep1, Scyl2, Sdc1, Sdk2, Sdr9c7, Sec14l1, Sec14l4, Sec22a, Sec23a, Sec24a, Sec61g, Sec63, Secisbp2, Sel1l, Serac1, Serinc1, Serinc5, Spic, Serpinf1, Sertad2, Sesn1,
Setd3, Aig1, Sf3b5, Sfi1, Sftpd, Sgcd, Sgk1, Sgpl1, Sgta, Sh3pxd2b, Sh3rf3, Sh3yl1, Shisa6, Shprh, Sim1, Sipa1l1, Sirt1, Skap1, Slc15a1, Slc16a10, Slc16a7, Slc16a9, Slc17a8, Slc19a1, Slc1a3,
Slc1a4, Slc1a6, Slc22a16, Slc22a23, Slc22a5, Slc24a4, Slc25a16, Slc25a21, Slc25a3, Slc26a11, Slc26a3, Slc28a3, Slc29a3, Slc2a12, Slc30a5, Slc35b3, Slc35d3, Slc35f1, Slc35f4, Slc36a1, Slc38a6, Slc39a11, Slc41a2, Slc5a8, Slc6a15,
Slc8a3, Slit3, Slitrk5, Slitrk6, Smad5, Smarcb1, Smarcc2, Smc6, Smg6, Smoc1, Smpd2, Smpdl3a, Smtn, Smurf2, Snai2, Snrpd3, Snrpf, Sntg2, Sntn, Snx11, Snx13, Snx18, Snx3, Sobp, Socs2,
Socs7, Sox11, Sox30, Sox4, Sox9, Sp4, Sp8, Spaca3, Spag9, Spmap2, Spock1, Spock2, Spop, Spred2, Srcin1, Srebf1, Srgap1, Srgn, Ssbp2, Ssh2, Ssr1, Sstr1, Stab2, Stac3, Stard3nl,
Stat2, Stc2, Stk10, Stk11, Stk24, Ston2, Stox1, Strn3, Stx11, Stx7, Stx8, Stxbp4, Stxbp5, Stxbp6, Sumo3, Sun3, Supv3l1, Susd2, Suz12, Sv2c, Sycp3, Syde1, Syn3, Syne1, Syne2,
Synpr, Synrg, Syt1, Syt16, Taar1, Taar2, Taar5, Taar6, Taar9, Tab2, Tac4, Tacr2, Taf1b, Tanc2, Tbata, Tbc1d15, Tbc1d16, Tbc1d30, Tbc1d4, Tbk1, Tbpl1, Tbx2, Tbx4, Tc2n, Tcf21,
Tcf3, Tcp11l2, Tdg, Tdrd3, Tekt1, Tekt3, Tet1, Tex14, Tex2, Tfam, Tgfb3, Thbs4, Themis, Thoc5, Thop1, Thrb, Timd4, Timm13, Timm22, Timp3, Tjp3, Tle2, Tlx3, Tmbim4, Tmc6,
Tmcc3, Tmem100, Tmem121, Tmem132e, Tmem161b, Tmem17, Tmem18, Tmem200a, Tmem220, Tmem26, Tmem92, Tmem97, Tmpo, Tmprss9, Tmtc2, Tmtc3, Tmx1, Tnfaip3, Tnfrsf13b, Tnfrsf19, Tnfsf11, Tnip1, Tnrc6c, Tns3, Tob1,
Tom1l1, Tom1l2, Top2b, Tpd52l1, Tph2, Tpo, Traf3ip2, Trappc10, Trdn, Trhde, Trhr, Trib1, Trib2, Trim11, Trim37, Trim52, Trio, Trmt11, Trmt5, Trpc7, Trpm2, Tsc22d1, Tshr, Tspan15, Tspan17, Tspan8,
Tspyl1, Tspyl4, Ttc1, Ttc19, Ttc32, Ttc7b, Ttc8, Ttc9, Ttll5, Tube1, Tug1, Twist1, Txlnb, Txndc16, Txndc5, Txnrd1, Tysnd1, Ube2d1, Ube2g2, Ube2n, Ublcp1, Ubtd2, Ugp2, Uimc1, Ulk2,
Unc5a, Unc5b, Unc5cl, Upb1, Upp1, Uqcr10, Uqcr11, Uqcrfs1, Usp15, Usp32, Usp43, Usp44, Ust, Utp18, Utp20, Utp6, Utrn, Vash1, Vcan, Vezf1, Vezt, Vgll2, Vip, Vnn1, Vps13b,
Vps26a, Vps41, Vps53, Vps54, Vrk1, Vrk2, Vsnl1, Vstm2a, Vsx2, Vta1, Vwc2, Wasf1, Wdr18, Wdr25, Wdr37, Wdr41, Wdr70, Wif1, Wipi1, Wnt3, Wnt3a, Wnt5a, Wsb1, Wscd1, Wwc1,
Xbp1, Xpo1, Xrcc4, Xtbd1, Yeats4, Ykt6, Ypel2, Ywhaq, Ywhaz, Zbtb2, Zbtb24, Zbtb7a, Zc3h12d, Zc3h13, Zdhhc17, Zfc3h1, Zfp36l1, Zfpm2, Zfr2, Zmiz1, Zmiz2, Zmynd11, Znrf3, Zpbp, Zwint,
Zzef1
